# Sensory Neuropathy

Organism: Homo sapiens
Source: Harmonizome dataset DisGeNET Gene-Disease Associations
Set type: disease
Association: gene-disease associations curated from genetic association studies
Measurement: genetic association by data aggregation from genome-wide association and other genetic association studies

Genes (114):
PEX5 TNXB ERLIN2 GPT PRPS1 MAD2L1BP P2RX4 SLC12A6 RAB7B CACNA1A TFG MTMR2 PTPN22 GCH1 RRM2B FITM2 LITAF CCR5 MUC1 CCT4 GART TDP1 AR FUS AAAS
NOTCH3 SPTLC1 SLC7A9 CAMKK2 MPV17 FZD3 CXCL10 TOP3A PLP1 SLC33A1 GARS1 SIGMAR1 PEX6 COMP RAB7A KIF1B HLA-DPB1 CD14 PNPT1 MT-ATP6 VPS13A IL4 AGRP ATL1 IFNL3
CCR2 KCNS1 BACE1 SPTLC3 DDX39A NDRG1 AIFM1 CCT5 EPHA5 ARTN KIF1A DNASE1L3 PGF ATL3 CRAT TIMM8A CTLA4 PMP22 IGF1 SAMHD1 ACTG1 SPG11 IGHMBP2 FGD4 IL12B
UTS2R TWNK ALAD PEX1 MFN2 MT-ND1 MTHFR DNMT1 HLA-DPA1 FGFR3 PRTN3 TTPA XRCC4 ATF3 AGT ARL6IP1 CYP27A1 FLVCR1 MPZ ABCB1 SLC52A2 TGFB1 TRPV4 NF2 IARS2
GDAP1 FXN GJB1 GJC2 ALS2 CCL5 DST VHL BSCL2 CX3CR1 IL10 TNF POLG DDX39B

Link: https://www.disgenet.org/browser/0/1/0/C0151313
